COMPARTMENTS Curated Protein Localization Evidence Scores
Organism: Homo sapiens
Source: Harmonizome
protein subcellular localization evidence scores by manual literature curation

mcm8-mcm9 complex: MCM8, MCM9
  A hexameric protein complex composed of MCM8 and MCM9 and involved in homologous recombination repair following DNA interstrand cross-links. (Gene Ontology, GO_0097362)
mhc class i peptide loading complex: TAP1, TAP2, TAPBP, CALR
  A large, multisubunit complex which consists of the MHC class I-beta 2 microglobulin dimer, the transporter associated with antigen presentation (TAP), tapasin (an MHC-encoded membrane protein), the chaperone calreticulin and the thiol oxidoreductase ERp57. Functions in the assembly of peptides with newly synthesized MHC class I molecules. (Gene Ontology, GO_0042824)
host cell cytoplasm part: AQP1, BICD1
  Any constituent part of the host cell cytoplasm, all of the contents of a cell excluding the plasma membrane and nucleus, but including other subcellular structures. The host is defined as the larger of the organisms involved in a symbiotic interaction. (Gene Ontology, GO_0033655)
stereocilium membrane: USH2A
  The portion of the plasma membrane surrounding a stereocilium. (Gene Ontology, GO_0060171)
spanning component of plasma membrane: BMPR2
  The component of the plasma membrane consisting of gene products and protein complexes that have some part that spans both leaflets of the membrane. (Gene Ontology, GO_0044214)
lewy body core: ATF4
  The center portion of a Lewy body. In Parkinson's disease, it contains a matted meshwork of filaments. (Gene Ontology, GO_1990037)
dense body: SYBU, SND1
  An electron dense body which may contain granules. (Gene Ontology, GO_0097433)
bcl3/nf-kappab2 complex: BCL3, NFKB2
  A protein complex containing one Bcl protein and one or more copies of NF-kappaB2; formation of complexes of different stoichiometry depends on the Bcl3:NF-kappaB2 ratio, and allow Bcl3 to exert different regulatory effects on NF-kappaB2-dependent transcription. (Gene Ontology, GO_0033257)
mitochondrial alpha-ketoglutarate dehydrogenase complex: DBT, BCKDHA, BCKDK, BCKDHB
  Mitochondrial complex that possesses alpha-ketoglutarate dehydrogenase activity. (Gene Ontology, GO_0005947)
pre-snornp complex: PIH1D1, NUFIP1, ZNHIT6, TAF9, NOP58, NOP56
  A ribonucleoprotein complex that contains a precursor small nucleolar RNA (pre-snoRNA) and associated proteins, and forms during small nucleolar ribonucleoprotein complex (snoRNP) assembly. Pre-snoRNP complexes may contain proteins not found in the corresponding mature snoRNP complexes. (Gene Ontology, GO_0070761)
pi-body: DDX4, TDRKH, TDRD1, TDRD5, PIWIL2, ASZ1
  A P granule that contains the PIWIL2-TDRD1 module, a set of proteins that act in the primary piRNA pathway. The pi-body corresponds to the cementing material between mitochondria found in gonocytes. (Gene Ontology, GO_0071546)
guanylate cyclase complex, soluble: GUCY1B1, GUCY1A1
  Complex that possesses guanylate cyclase activity and is not bound to a membrane. (Gene Ontology, GO_0008074)
dendritic growth cone: COBL, CDKL5, PTCH1, MAPK8IP1
  The migrating motile tip of a growing nerve cell dendrite. (Gene Ontology, GO_0044294)
protein kinase ck2 complex: CSNK2B
  A protein complex that possesses protein serine/threonine kinase activity, and contains two catalytic alpha subunits and two regulatory beta subunits. Protein kinase CK2 complexes are found in nearly every subcellular compartment, and can phosphorylate many protein substrates in addition to casein. (Gene Ontology, GO_0005956)
cortical granule: ASTL
  A secretory vesicle that is stored under the cell membrane of an egg. These vesicles fuse with the egg plasma membrane as part of egg activation and are part of the block to polyspermy. (Gene Ontology, GO_0060473)
6-phosphofructokinase complex: PFKM, PFKL
  A protein complex that possesses 6-phosphofructokinase activity; homodimeric, homooctameric, and allosteric homotetrameric forms are known. (Gene Ontology, GO_0005945)
glutamate-cysteine ligase complex: GCLM, GCLC
  An enzyme complex that catalyzes the ligation of glutamate to cysteine, forming glutamylcysteine. (Gene Ontology, GO_0017109)
vacuolar proton-transporting v-type atpase, v1 domain: ATP6V1H
  The V1 domain of a proton-transporting V-type ATPase found in the vacuolar membrane. (Gene Ontology, GO_0000221)
tho complex part of transcription export complex: THOC3, THOC2, THOC1, THOC7, THOC6, THOC5
  The THO complex when it is part of the TREX (TRanscription EXport) complex that is involved in coupling transcription to export of mRNAs to the cytoplasm. In S. cerevisiae, it is composed of four subunits: Hpr1, Tho2, Thp1, and Mft1, while the human complex is composed of 7 subunits. (Gene Ontology, GO_0000445)
cytoplasmic viral factory: BICD1
  A viral factory located in the cytoplasm of a host cell. (Gene Ontology, GO_0039714)
dna ligase iv complex: XRCC4, LIG4
  A eukaryotically conserved protein complex that contains DNA ligase IV and is involved in DNA repair by non-homologous end joining; in addition to the ligase, the complex also contains XRCC4 or a homolog, e.g. Saccharomyces Lif1p. (Gene Ontology, GO_0032807)
endoplasmic reticulum quality control compartment: RHBDD1, MAN1B1
  A subcompartment of the endoplasmic reticulum in which proteins with improper or incorrect folding accumulate. Enzymes in this compartment direct proteins with major folding problems to translocation to the cytosol and degradation, and proteins with minor folding problems to the ER, to interact with chaperon proteins. (Gene Ontology, GO_0044322)
stereocilia ankle link complex: USH2A, ADGRV1, WHRN, VEZT
  A complex of proteins that connect growing stereocilia in developing cochlear hair cells, composed of Vlgr1, usherin, vezatin, and whirlin. (Gene Ontology, GO_0002142)
protein c inhibitor-coagulation factor xa complex: SERPINA5
  A heterodimeric protein complex that contains protein C inhibitor (SERPINA5) and coagulation factor Xa (F10); formation of the complex inhibits the serine protease activity of coagulation factor Xa. (Gene Ontology, GO_0097182)
calcium ion-transporting atpase complex: PLN
  Protein complex that carries out the reaction: ATP + H2O + Ca2+(out) = ADP + phosphate + Ca2+(in). (Gene Ontology, GO_0090534)
proton-transporting atp synthase, catalytic core: ATP5F1B
  The hexamer that possesses the catalytic activity of the mitochondrial hydrogen-transporting ATP synthase. (Gene Ontology, GO_0045267)
insulin-responsive compartment: RAB10, SLC2A4, DENND4C, RAB13, RAB4B, MYO5A
  A small membrane-bounded vesicle that releases its contents by exocytosis in response to insulin stimulation; the contents are enriched in GLUT4, IRAP and VAMP2. (Gene Ontology, GO_0032593)
eukaryotic translation initiation factor 2b complex: EIF2B4, EIF2B5, EIF2B2, EIF2B3, EIF2B1
  A multisubunit guanine nucleotide exchange factor which catalyzes the exchange of GDP bound to initiation factor eIF2 for GTP, generating active eIF2-GTP. In humans, it is composed of five subunits, alpha, beta, delta, gamma and epsilon. (Gene Ontology, GO_0005851)
bcl-2 family protein complex: MCL1, BCL2L11, BCL2L1, BAX
  A protein complex that consists of members of the Bcl-2 family of anti- and proapoptotic regulators. Bcl-2 proteins respond to cues from various forms of intracellular stress, such as DNA damage or cytokine deprivation, and interact with opposing family members to determine whether or not the caspase proteolytic cascade should be unleashed. (Gene Ontology, GO_0097136)
bloc-2 complex: HPS5, HPS6, HPS3
  A protein complex required for the biogenesis of specialized organelles of the endosomal-lysosomal system, such as melanosomes and platelet dense granules. The human complex contains the Hps3, Hps5, and Hps6 proteins; the mouse complex contains ru2 and ru. (Gene Ontology, GO_0031084)
